Pathway: SUMO is proteolytically processed
Species: Rattus norvegicus
Database: Reactome, Enrichment Map gene sets
Identifier: R-RNO-3065679.1
Note: members projected from human orthologs

Genes (6):
- Senp1 (SUMO specific peptidase 1)
- Senp2 (SUMO specific peptidase 2)
- Senp5l1 (SUMO specific peptidase 5 like 1)
- Sumo1 (small ubiquitin-like modifier 1)
- Sumo2 (small ubiquitin-like modifier 2)
- Sumo3 (small ubiquitin-like modifier 3)
